eukaryotic 43S preinitiation complex
Caenorhabditis elegans, Gene Ontology annotations

A protein complex composed of the 40S ribosomal subunit plus eIF1, eIF1A, eIF3, eIF5, and eIF2-GTP-bound methionyl-initiator methionine tRNA.

Identifier: GO:0016282
Synonyms: eukaryotic 43S pre-initiation complex
Parent terms: is a cytosolic translation preinitiation complex
Aspect: cellular component
Evidence codes: IBA biological aspect of ancestor; IEA electronic annotation

Genes annotated directly (2):
- eif-1 (SUI1 domain-containing protein): part of, IBA
- eif-3.H (Eukaryotic translation initiation factor 3 subunit H): part of, IBA; IEA

Genes annotated directly: part of, IEA (11):
cif-1, egl-45, eif-3.B, eif-3.C, eif-3.D, eif-3.E, eif-3.F, eif-3.G, eif-3.I, eif-3.K, eif-3.L
